Organism: Homo sapiens
Source: Harmonizome dataset CCLE Cell Line Gene Mutation Profiles
Set type: cell line
Association: gene-cell line associations by mutation of gene in cell line
Measurement: gene mutation by hybrid capture sequencing

Genes (91):
AAK1, ADAM17, ADAM28, ADCK1, ADGRG4, AKAP12, AKAP6, AKAP9, ALPK2, CACNB2, CEP43, CILK1, CLTCL1, CNTN6, COQ8A, CSMD3, CTSV, CUBN, CYP3A4, DST, EIF2AK4, EPHA10, EPHA6, ETV1, EXT1,
FCRL4, FGFR3, FLI1, FN1, GRIA3, GUCY2C, HERC2, ILK, ITGAV, ITPR2, KAT6B, KDSR, KLK7, KMT2C, LIFR, LRP2, MAF, MAML3, MAP3K1, MAP3K14, MAPKBP1, MARK1, MEN1, MLLT3, MSH6,
MST1R, NCAM1, NEK3, NEK9, NOTCH1, NPRL2, NR1H2, NUMA1, PAX3, PDGFRA, PI4KB, PIK3C2G, PMS1, PRKAR1B, PRKDC, PTPRT, RABEP1, RAPGEF2, RB1, RECQL4, RGL2, ROBO2, RPS6KL1, STK31, TBX18,
TET2, TIAM1, TMEM123, TMPO, TNFRSF10B, TP53, TP63, TRIM33, TRIM36, TRPS1, TTBK2, TTN, VEGFC, VPS13B, WNK1, ZAP70

Gene list: NCIH209
Small cell lung cancer cell line. (BRENDA Tissue and Enzyme Source Ontology, BTO_0003020)
